Organism: Homo sapiens
Source: Enrichr library Jensen COMPARTMENTS
Set type: proteins located in a subcellular compartment
Resource: http://compartments.jensenlab.org/

Genes (79):
- ABCA4 (ATP binding cassette subfamily A member 4)
- ARL13B (ARF like GTPase 13B)
- BBS1 (Bardet-Biedl syndrome 1)
- BBS2 (Bardet-Biedl syndrome 2)
- BBS4 (Bardet-Biedl syndrome 4)
- BBS5 (Bardet-Biedl syndrome 5)
- BBS7 (Bardet-Biedl syndrome 7)
- BBS9 (Bardet-Biedl syndrome 9)
- CASK (calcium/calmodulin dependent serine protein kinase)
- CDHR1 (cadherin related family member 1)
- CLTB (clathrin light chain B)
- CNGA1 (cyclic nucleotide gated channel subunit alpha 1)
- CNGA2 (cyclic nucleotide gated channel subunit alpha 2)
- CNGA3 (cyclic nucleotide gated channel subunit alpha 3)
- CNGA4 (cyclic nucleotide gated channel subunit alpha 4)
- CNGB1 (cyclic nucleotide gated channel subunit beta 1)
- CYS1 (cystin 1)
- DHRS3 (dehydrogenase/reductase 3)
- DRD1 (dopamine receptor D1)
- DRD2 (dopamine receptor D2)
- DRD5 (dopamine receptor D5)
- EHD1 (EH domain containing 1)
- EHD3 (EH domain containing 3)
- EPS15 (epidermal growth factor receptor pathway substrate 15)
- EVC (EvC ciliary complex subunit 1)
- EVC2 (EvC ciliary complex subunit 2)
- GNAT1 (G protein subunit alpha transducin 1)
- GNAT2 (G protein subunit alpha transducin 2)
- GNB1 (G protein subunit beta 1)
- GNGT1 (G protein subunit gamma transducin 1)
- GPI (glucose-6-phosphate isomerase)
- GPR161 (G protein-coupled receptor 161)
- GRK1 (G protein-coupled receptor kinase 1)
- GRK4 (G protein-coupled receptor kinase 4)
- GRK7 (G protein-coupled receptor kinase 7)
- GUCA1A (guanylate cyclase activator 1A)
- GUCA1B (guanylate cyclase activator 1B)
- GUCA1C (guanylate cyclase activator 1C)
- GUCY2D (guanylate cyclase 2D, retinal)
- GUCY2F (guanylate cyclase 2F, retinal)
- HHIP (hedgehog interacting protein)
- NAPEPLD (N-acyl phosphatidylethanolamine phospholipase D)
- OPN1LW (opsin 1, long wave sensitive)
- OPN1MW2 (opsin 1, medium wave sensitive 2)
- OPN1SW (opsin 1, short wave sensitive)
- PCDHB8 (protocadherin beta 8)
- PDE6A (phosphodiesterase 6A)
- PDE6B (phosphodiesterase 6B)
- PDE6G (phosphodiesterase 6G)
- PHLPP2 (PH domain and leucine rich repeat protein phosphatase 2)
- PKD1 (polycystin 1, transient receptor potential channel interacting)
- PKD1L1 (polycystin 1 like 1, transient receptor potential channel interacting)
- PKD2 (polycystin 2, transient receptor potential cation channel)
- PKD2L1 (polycystin 2 like 1, transient receptor potential cation channel)
- PROM1 (prominin 1)
- PROM2 (prominin 2)
- PTCH1 (patched 1)
- RGS9 (regulator of G protein signaling 9)
- RHO (rhodopsin)
- ROM1 (retinal outer segment membrane protein 1)
- SCNN1A (sodium channel epithelial 1 subunit alpha)
- SEPTIN2 (septin 2)
- SHANK2 (SH3 and multiple ankyrin repeat domains 2)
- SHANK3 (SH3 and multiple ankyrin repeat domains 3)
- SMO (smoothened, frizzled class receptor)
- SNAP29 (synaptosome associated protein 29)
- SPTBN5 (spectrin beta, non-erythrocytic 5)
- SSTR3 (somatostatin receptor 3)
- TAS2R4 (taste 2 receptor member 4)
- TAS2R43 (taste 2 receptor member 43)
- TAS2R46 (taste 2 receptor member 46)
- TCTN2 (tectonic family member 2)
- TCTN3 (tectonic family member 3)
- TMEM17 (transmembrane protein 17)
- TMEM231 (transmembrane protein 231)
- TMEM67 (transmembrane protein 67)
- TSPEAR (thrombospondin type laminin G domain and EAR repeats)
- TTC8 (tetratricopeptide repeat domain 8)
- UMOD (uromodulin)

Gene list: Ciliary membrane
